Organism: Saccharomyces cerevisiae S288C
Source: Saccharomyces Genome Database phenotype annotations

Genes whose perturbation gives this phenotype (3):
- BIO3 (adenosylmethionine-8-amino-7-oxononanoate transaminase): null, classical genetics PMID:10333520
- BIO4 (dethiobiotin synthase): null, classical genetics PMID:10333520
- BIO5 (Bio5p): null, classical genetics PMID:10333520

Phenotype: resistance to chemicals: decreased (8-amino-7-oxononanoic acid)
Parent terms: is a resistance to chemicals: decreased
